Organism: Candida tropicalis MYA-3404
Source: Gene Ontology annotations
Aspect: biological process
Evidence codes: IEA electronic annotation

Genes annotated directly (2):
- CTRG_02789 (uncharacterized protein): acts upstream of or within, IEA
- MRE11 (MRX complex nuclease subunit): acts upstream of or within, IEA

Further genes annotated to more specific terms (6):
- YKU80 (ATP-dependent DNA helicase)
- CAS1 (ATP-dependent DNA helicase)
- RAD59 (Rad59p)
- RAD52 (recombinase)
- MMS21 (SUMO ligase)
- RAD51 (recombinase)

GO term: double-strand break repair
The repair of double-strand breaks in DNA via homologous and nonhomologous mechanisms to reform a continuous DNA helix.
Identifier: GO:0006302
Parent terms: is a DNA repair
Child terms with annotated genes: double-strand break repair via homologous recombination (3); double-strand break repair via nonhomologous end joining (2); double-strand break repair via single-strand annealing (1)
